Gene set: NCIH2172 LUNG TenPx21
Species: Homo sapiens
Database: Enrichr library CCLE Proteomics 2020
Set type: proteins with high abundance in a cell line or tissue by mass spectrometry
Resource: https://portals.broadinstitute.org/ccle

Genes (684):
ZNF808 SRSF10 CRAMP1 PLEKHA3 MBTD1 SPTY2D1 ZNF691 EMC8 NUP42 CENPT ZNF552 ARID5B GPKOW COX5B PGRMC2 HIBCH SF3B2 SFSWAP KLHL8 CHCHD3 DCLRE1A ARSI ATG9A GPC3 MMUT
TMED1 GORASP2 TUBA8 ERP29 CCDC90B ARSK EP400 NSL1 ZFP37 PEG10 NEO1 DNAJB9 ZDBF2 PCDHB13 NPR3 TMED4 FAM3A SLFN13 THAP1 ZBTB4 UQCC2 FAHD1 CBX5 NUP214 SETD1A
SCAF4 WBP4 MYDGF ZNF397 UQCRFS1 HDIP1 PALMD LYPD3 COL3A1 TGFB2 NDUFS1 FAM20B SLC17A5 SURF1 TAF8 NDUFA8 ACO2 CREG1 MIDEAS NFIL3 GRN IK LRPAP1 ISY1 TOPAZ1
ZNF813 NDUFAB1 NUP62 U2AF2 TXN2 KIFC3 AGMO ERLIN2 SYCE1 ZBTB1 ESCO1 ACBD5 DCHS2 FKBP7 POM121 SRRM2 SUMF1 TPP1 NUMA1 PRSS56 SLPI STXBP5L PTS ZRSR2 HACD2
MIS18BP1 MOS CWC25 MSI2 PDK2 SPEN PNKD PTP4A1 CMC4 MRPL54 DHRS4 CEBPG TAF11 STX11 ISCU TXLNB MDC1 ITGB5 VTI1B CNPY3 CNPY2 SV2B PLA2G4F TPR REXO1
MECP2 C5orf22 CPSF7 ECH1 WDR83 TXNDC5 MAP3K10 TOMM40 WASHC2C NUP153 CEP85L ING3 MTFR1L ZNF711 NCF2 GADD45GIP1 SGO2 ZBTB43 SPOCK1 AGFG1 POLR2I RNF2 MSRB2 NIPBL ANKRD26
BAG2 TOMM7 HNRNPA2B1 EPHB1 NUP35 NDUFS8 GORAB LYRM9 DCLK2 MCM3AP GPATCH8 NAGA ELOVL5 PHLDB2 MED10 TMF1 MTARC1 NTN4 TMEM237 HCAR2 LRRFIP2 NMNAT1 RAMAC AFF4 EXO1
ZC3H18 MASP1 NDUFS4 LSM12 SUCLG1 BANP CBX8 MED12L EFNA1 NUP43 RNPC3 DEAF1 PRKCSH MED4 SRSF12 ERP44 PURA ZNF174 DECR1 RBM12B PRDX4 ZFX MAD1L1 SLC46A3 CTCF
UIMC1 CAAP1 SRSF7 JADE1 MSANTD3 ANO8 INSM1 ZFP3 IGFN1 ATP5F1B L1RE1 MIX23 TAF15 RBM3 NDUFA2 HTATIP2 CBX1 MYPOP ADAMTSL4 LONRF2 TICAM2 CTAGE1 PYGO1 ANKRD11 NSMCE2
RNPS1 DYRK1B HMGXB4 UGT1A3 KDM7A HIVEP1 MED1 CMC2 OIP5 MTRES1 SCAF11 ZMYND19 IFT20 CITED2 ABCB1 BCLAF1 SENP2 IMMT CEBPD HGSNAT GORASP1 USP31 CEBPB PLEKHM3 INTS12
ZNF592 MRPS18C CWF19L2 IQCE RXRG RNF7 JTB RSRC1 STK11IP TXNDC12 TGIF2LX VPS39 SON GREM1 UQCRH ACKR3 PCF11 MTTP ZNF524 MRPL40 NDUFV3 KIFBP NKTR SIRT5 LYRM7
OPA3 CIRSR RBM23 ATP5F1E SAP30L PHF20 RREB1 ZC3HC1 TIMM22 SDHB SNRNP48 SAMD11 RANBP2 ITGA1 DGKD PC PDE3A RAE1 WWC3 SEMA5A ELF4 RNF111 ICE1 NDUFB10 PBXIP1
PRDX3 BICDL1 CFD TRIM28 SLC25A23 PRPF40A ZNF658 AFF1 NAALAD2 NDUFA10 ZEB1 DLX3 CHRDL2 USF2 DTYMK ZC3H14 WRAP53 CREB5 SHARPIN ZFR TAF12 YIF1A SREK1 ATF2 DUSP19
ASB7 RHOB WAC ZWINT SVIL LTF ZC3H7B COQ9 TSKU CWC27 NBN PSG6 EOGT LPL EPM2AIP1 ZNF260 EAF1 ZNF35 MCTP2 CNPY4 SEH1L NKAP UXS1 MED11 MTFR1
ACSL4 ADCK1 SUCLG2 ZNF446 EMC10 RBM7 RECK NFE2L2 MYC HNRNPH3 NQO2 ACIN1 C19orf47 MLLT1 HNRNPH2 ZNF318 NUP58 BCORL1 USP9Y SAFB NUP50 ZBTB45 RC3H2 SUGP1 PARP12
MYO9A HSPA6 POGLUT3 HSD17B10 ACSL6 MPV17L2 FKBP2 FGG AUH ING4 MESD NIPSNAP3B KBTBD8 BTN2A1 ZSCAN18 TFPI2 SNRPC CENPV CADM2 EPC1 CDH10 PIGX ANGEL1 SCML2 CRTC3
MCFD2 DHRS4L1 ZBTB3 COMMD2 TMEM67 COL14A1 NPC2 MUC19 SUMO3 SCAF1 RBM15 RNF169 ZNF484 HNRNPA0 SH2B1 ACOT13 SMOX UQCRC2 POLR2K FBLN7 PHF3 SP3 KANK4 TDRD3 GCC2
FUNDC2 HSDL2 ZNF845 ZNF597 KCTD18 PON1 CHMP1B TYROBP SPP1 VDAC2 APC2 ARHGAP21 MAFK SRGN CYP4X1 SLF1 FAM194C IGFBP4 BET1 MAP7D3 SPANXC PMP2 APOH ACSL1 COA5
TFPI HAGH ZFP1 FAHD2B SDE2 SEC13 CEP128 C4BPA MIA2 FDX2 C14orf93 MAOB KCNB2 COASY SYN1 ERCC4 TLE2 SP4 GPANK1 PCDHGB5 WFS1 GPATCH1 KGD4 PON3 CXXC1
NDUFA7 PLD3 APOO SAFB2 CCN2 PRRC2C DDX17 NCOA5 STAM MFF CDC42EP2 ITPR1 DCDC1 TRPM7 SNRNP70 CYB561A3 INTS15 ZNF638 TOX4 RBBP6 OCIAD1 ALPK3 DHRS2 DLAT DAB2
JPH1 MYO3A BASP1 ARSB ABCG2 SENP7 CENPS PIKFYVE MRPL46 ZNF16 SDHAF3 STAU1 NFS1 BRMS1L NCSTN STARD7 FABP4 ECHDC1 BMF SLTM CENPC HCCS PPP1R10 B4GALNT1 NUP37
TGOLN2 ARFGAP1 PPIG SMOC1 FBRS SGMS1 RABL3 HSPA1L FDX1 KIAA1191 C1QTNF6 PHYH SAP18 TOR1AIP1 ZMAT3 CENPU GCSH GPRIN2 CTSL PLP1 PCDHGC4 CCDC124 PPT2 CDK12 AKAP8
ENDOG CPS1 CDPF1 NDUFB1 ARID4A BPHL GOLGA1 ELK4 BCL2 NDUFV1 TSLIG2 COA3 HFE SARAF NUP54 FBXO11 HNRNPA3 SEMA6D RBMS3 JUND KHDRBS3 ARGLU1 MICAL2 B9D1 ZNF276
MGA RBM17 MRPS31 DLD SDF2 MIS18A CLASRP MTHFS DLST METAP1D BLZF1 TGIF1 CGA UBE2G2 TAF3 UQCRC1 SAXO6 SELENOF MTDH GPBP1 NKIRAS2 RIDA GOLGA3 PLIN4 BRD4
RING1 TTC33 PDHX FUBP3 NDUFA5 DNTTIP1 ELL ING2 SPTB SNRPD1 HABP4 PRR12 HDAC6 SCUBE2 BOD1L1 CPN1 FZR1 NDUFS6 GLT8D2 ACAT1 RBMS1 EPC2 RBM27 MBD4 EPN1
USF1 YLPM1 BCL2L2 TUFM NDUFV2 ZNF91 RBMY1B SRXN1 BCAS2 MCEE FAM219B SLIRP PHF5A TIMM10B SIAE CEP20 NDUFS5 SF1 GATD3 TIMM10 LACTB2 GOLGA4 HSPA9 BPIFB2 ATXN1L
DNAJC14 RLIM SDHAF4 GKAP1 GOLGA2 SOWAHB ACTR5 ANAPC10 CDON PROS1 FAHD2A UQCRB COL12A1 CENPO B3GNT9 TCHP ATP5PD U2AF1 GALNS YTHDF1 WDR25 F8 COQ3 GCAT HSPA2
ZNF384 SPANXA1 SDHA GON7 PDCD6 NUP98 RNF167 NECTIN2 HADH
